LINC02037
Homo sapiens, Enrichr library lncHUB lncRNA Co-Expression

Set type: genes whose expression correlates most with the named gene across public RNA-seq samples
Resource: https://amp.pharm.mssm.edu/lnchub/

Genes (100):
A1CF AADAC ABCB11 ABCB4 ABCG5 ABCG8 ACSM5 ADH1A ADH4 ADH6 AFM AGMO AGXT AKR1D1 ALB AMDHD1 ANG ANGPTL3 APCS APOA5 APOC4 APOF ARG1 ARID3C C6
C8A C8B CA5A CFHR2 CFHR4 CPB2 CPN2 CTH CYP2C8 CYP2C9 CYP4F2 CYP8B1 F11 F12 F13B F2 F7 F9 FETUB FMO3 FTCD G6PC1 GBP7 GCKR GLYCTK
GYS2 HAO1 HP HPR HPX HSD17B6 IL27 INHBC ITIH1 ITIH4 KLKB1 LPA MASP2 MAT1A MBL2 MIP MST1 NR1I3 OTC PIPOX PLG PLGLB1 PLGLB2 PON1 PON3
PROC PROZ PXMP2 RBP4 RDH16 SARDH SERPINA10 SERPINA4 SERPINC1 SERPIND1 SLC10A1 SLC13A5 SLC22A1 SLC25A15 SLC27A5 SLC2A2 SLC38A4 SLCO1B1 SPRYD4 TDO2 TFR2 TLCD4 TTPA UGT2B10 UPB1
